Gene set: MP_ABSENT_RATHKE_S_POUCH
Species: Mus musculus
Database: MSigDB 2026.2.Mm, Mammalian Phenotype Ontology
Description: absence of the diverticulum arsing from the embryonic buccal cavity from which the anterior lobe of the pituitary gland is developed
Exact source: MP:0011759

Members (8):
Pgap1, Fgf10, Fgfr2, Hesx1, Nog, Bmp4, Rpgrip1l, Hhex
